# PMC10531065__F8

Organism: Homo sapiens
Source: Harmonizome dataset PFOCR Pathway Figure Associations 2024
Set type: pathway
Association: protein-pathway associations extracted from figures in published literature
Measurement: association by literature curation

Antitumor Effect of the DNA Polymerase Alpha Inhibitor ST1926 in Glioblastoma: A Proteomics Approach (Pathway Figure Optical Character Recognition, )

Genes (22):
- CBX3 (chromobox 3)
- FSCN1 (fascin actin-bundling protein 1)
- AHCY (adenosylhomocysteinase)
- FASN (fatty acid synthase)
- MTHFD1 (methylenetetrahydrofolate dehydrogenase, cyclohydrolase and formyltetrahydrofolate synthetase 1)
- HYOU1 (hypoxia up-regulated 1)
- ARHGDIA (Rho GDP dissociation inhibitor alpha)
- SLC25A6 (solute carrier family 25 member 6)
- PKM (pyruvate kinase M1/2)
- SLC2A1 (solute carrier family 2 member 1)
- PADI2 (peptidyl arginine deiminase 2)
- DEK (DEK proto-oncogene)
- PLIN3 (perilipin 3)
- PROX2 (prospero homeobox 2)
- PEBP1 (phosphatidylethanolamine binding protein 1)
- GPI (glucose-6-phosphate isomerase)
- PHGDH (phosphoglycerate dehydrogenase)
- YWHAZ (tyrosine 3-monooxygenase/tryptophan 5-monooxygenase activation protein zeta)
- RPA1 (replication protein A1)
- ANXA1 (annexin A1)
- EIF3C (eukaryotic translation initiation factor 3 subunit C)
- DNAJA1 (DnaJ heat shock protein family (Hsp40) member A1)

Study: PMC10531065
Link: https://pfocr.wikipathways.org/figures/PMC10531065__F8.html
